Compound: PD219791
Species: Homo sapiens
Database: Probes & Drugs

Targets (5):
- BACE1 (beta-secretase 1): biochemical pActivity 6.52
- DEOA: biochemical pActivity 4.35
- GSK3B (glycogen synthase kinase 3 beta): biochemical pActivity 6.16
- TYMP (thymidine phosphorylase): biochemical pActivity 4.39
- XDH (xanthine dehydrogenase): biochemical pActivity 4.38
